mmu-miR-34c-5p
Mus musculus, RegNetwork

Targets (649):
Coro1c, Rragc, Slc27a4, Ankrd52, Fndc3b, Zfp36, Axl, Tmem101, C1qtnf7, Zcchc17, Pafah1b2, Aph1a, Neto1, Tbc1d30, Kcnh1, Il16, Pacs1, Mecp2, Dmrtc1b, Arl15, Ppfia1, Calca, Eml5, Wbp1l, Speer4d,
Gramd1a, Srgap3, Klhl28, Grm7, Inpp5a, Chmp5, Abcc5, Ing5, Ccnd1, Gpr101, Slc38a5, Snx30, Spr, Tlcd1, Efnb1, Als2, Fcer1a, Snx12, Ptpn4, Cnpy2, Pou3f3, Bptf, Elmod1, Nudt13, E2f5,
Clock, Slc31a2, Otx1, Lgi1, Crtc1, Skp1, Dcaf7, Ppp1r16b, Foxp2, Rin3, Ppp1r14d, Thsd4, Col4a6, Slc44a2, Acaa2, Togaram1, 4933409K07Rik, Notum, Ank2, Snw1, Sar1a, Sidt1, Psd4, Slc6a17, Cep63,
E2f3, Aff4, Coro1b, Sack1h, Rgs17, Gnal, Kcnh2, Zcchc7, Tmem184b, Dagla, Ptprm, Tgif2, Ormdl3, Asb1, 5730455P16Rik, Msmo1, Dcx, Nos1, Tgfbr3, Mtcp1, Cd79a, Arhgap26, Clcn3, Rnf44, Esrra,
Lhfpl4, Zdhhc16, Lgr4, Crebrf, Hspb6, Tbc1d25, Speg, Limd2, Lman1, Foxg1, Ankrd55, Zfp282, Mtus1, Abtb3, Foxn2, Grem2, Ranbp10, Mfsd2a, 2510009E07Rik, Reln, Gfm2, Raly, Atxn1l, Sp2, Ubp1,
Eea1, Gpc6, Tbp, Myrip, Ppp1r11, Stac2, Pigb, Ppp2r3a, Zfp704, Nsd1, Gm15127, Nrn1, Ankrd29, Kcnk3, Scn2b, Mier2, B3gat3, Exosc8, Amer1, Itsn1, Atg4b, Gsg1l, Cers6, Stx17, Atxn7,
Slc35g2, Satb2, Plcb1, Phf19, Ell2, Camta1, Rcan3, Dab2ip, Aplp1, Scamp1, Pyroxd2, Ctdsp2, Ergic1, F2rl2, Arhgap36, Fam114a2, Zfp281, Cracdl, Pkp4, Jade2, Atg9a, Pla2g10, Bzw2, Acsm5, Tbc1d19,
Stk11ip, Ott, Mad2l2, Purg, Usp37, Rell2, Slc30a3, Prss40, Ptbp3, Fbln5, Bcl11b, Peg10, Lonrf3, Spcs2, Erc1, Ythdf2, Edil3, Gpr85, Usf1, Kitl, Rxrg, Mcfd2, Ormdl1, Jag1, Dll1,
Rpp30, Abr, Pdgfra, Sema4b, Map1a, Zer1, Vcl, Immt, Dennd6b, Acsl4, Gmfb, Pgap4, Nrip3, Tmem40, Htr2c, Ei24, Metap1, Kcna1, Slc4a3, Arid1a, Myo1f, Asb17, Tmem150b, Dgka, Cdkal1,
Rps6ka4, Ptpn2, Nfs1, Tanc2, Sema4c, Rragd, Fam107a, Bcl6, Gltp, Prkacb, Celf3, Abcf3, Add2, Myh9, Arhgef10l, Strn3, Palm3, Cycs, Sox6, Etl4, Mtmr4, Pcm1, Tnrc6b, Fbxo30, Inpp5k,
Gnai2, Tspyl1, Prpf40a, Mgat4a, Glce, Camsap1, Tbl1xr1, Mycn, Padi2, Pitpnb, Akap6, Ddx39b, Arid4b, Plod1, Smad5, Slc2a6, Creg2, Aldoa, Dclk1, Thap2, Ccdc50, Tgfb3, Cops4, Sgsm2, Gas1,
Piezo2, Capn6, Ptpn1, Sidt2, Lrrc28, Pip4p2, Rras, Chka, Jmjd1c, Ptpn12, Zmym4, Zfp644, Tmem231, Igsf9, Adgrg2, Celsr3, Mims1, Oxsr1, Nwd2, Yeats4, Bcl2, Dbc1, Mras, Svop, Atp13a1,
Slc8a1, Ppp1r1c, Stk39, Grin2b, Kidins220, Golph3l, Nme6, Cyb5rl, Epha8, Tm9sf3, Rtn4rl1, Idh3b, Kdm2b, Crhr1, Hk1, Rnf34, Nectin1, Wnt1, Litaf, Adamts4, Cacna1e, Slc2a13, Cops7b, Tymp, Mylk,
Arhgap1, Atmin, Hnrnpul2, Dpysl4, Fbxo41, Tmem164, Hdac9, Slamf8, Nppa, Lman2l, Letmd1, Cdkn2c, Loxl3, Tmem109, Serpinf2, Foxj2, Rai2, Sirt1, Dmrtc1a, Tmem134, Igf2bp1, Rab3c, Nsun7, Serpine1, Scmh1,
Akt3, Prkd1, Pir, Gpr158, Tmed8, Syvn1, Ppargc1b, Tpd52, Ralgds, Hmx3, Plekhm3, Hsd17b8, Shank3, Fat3, Ret, Zdhhc17, Pitpnc1, Sdhc, Col9a3, Ahsa2, Syt4, Mapk9, Prom1, Taf5, Cntnap1,
Ccne2, Nsd3, Rab11fip1, Zfhx4, Fbxo9, Susd4, C1ql3, Paqr7, Rtf1, Slc4a7, Ppp1cc, Adipor2, Arid4a, Pif1, Yy1, Neurod2, Cntnap2, Fndc8, Ttc19, Dmtn, Sbk1, Nceh1, Runx2, Relch, Elovl6,
Pkia, Gnas, Hcn3, Csnk1g3, Daam1, Map3k3, Ca7, Vegfa, Ndst1, Dok2, Vegfb, Abi3, Foxp1, Pan3, Fam76a, Invs, Dvl2, Slc25a27, Synj1, Zfp593, Slc7a2, Pofut1, Umod, Sema4f, Prss50,
Ddit3, Ntn1, Ptms, B4galt2, Cga, Igfbp3, Muc1, Lsm11, Evi5l, Aptx, Lzts3, Vegfd, Cfap119, Galnt7, Acbd3, Fkbp1b, Rims2, Fbxo4, Ap2s1, Ddx17, Adm, Bax, Rnase2a, Fcgr2b, Col12a1,
Sgf29, Itch, Notch2, Naa50, Ndrg1, Csf1r, Mpp2, Pea15a, Hdac6, Gigyf1, Rnf41, Zc3h4, Scn1a, Thumpd1, Pcnx3, Cntd1, Zc3h7b, Rnpepl1, Sytl2, Gemin8, Vat1, Atp6v1f, Slc4a8, Stc1, Prickle1,
Ankrd49, Dpp3, Calcr, Rdh11, Ccdc85a, Zfp512, Fzd9, Fut9, Srpra, Wscd2, Csnk1g1, Casp2, Nrxn2, Irf2bp1, Mideas, Hexa, Gm5142, Ago4, Inhbb, Slc12a2, Ric8b, Ubash3b, Il2rg, Septin3, Dnm1l,
Syt1, Parm1, Rap1gds1, Stk38l, Asic2, Rasd2, N28178, Hook3, Ppp4r2, Pnoc, Dync1li1, Wdr6, Cxcl17, Niban1, Zfp553, Gabra3, Ltbp2, Mbd2, Osgin2, Gpr22, Fgd6, Adam22, Met, Tmem176a, Cdc25a,
Pgm2, Cpeb3, Snap23, Hnf4a, Sgpp1, Stk35, Nav1, Plekhg3, Edf1, Ahcyl2, Rab43, Dnmbp, Mll2, Defb25, Gnaq, Ppp2r5a, Abcc1, Map3k11, Mex3c, Irs4, Prepl, Ctnna3, Tfdp2, Snx15, Nav3,
Sfmbt2, Bckdk, Prrg3, Dixdc1, Oprm1, Nars1, Flot2, Myo1c, Dcp1a, Snx4, Erich3, Hycc2, Dgkz, Vamp2, Arih1, Ctnnd1, Ctnnd2, Uhrf2, Acsl1, Cacnb3, Slco3a1, Fut8, Srrm2, Dmwd, Speer4a1,
Xirp2, Rpgr, Rnf4, Mta2, Aox1, Sox12, Scml2, Shkbp1, Maz, Tmub1, Vps4a, Cep15, Mllt3, Kcne5, Actr1a, Frmd4a, Tcf12, Rarg, Arhgap4, Zbtb39, Rapgef2, Gmnc, Dmbx1, Anp32a, Adcy1,
Wwox, Cntn2, Dnai4, Tob2, Lima1, Chmp7, Tgm1, Ppp1r10, Acyp2, Tle4, Map2k1, Notch1, Pcdh20, Rab21, Kcnd3, Tmcc3, 9930012K11Rik, Lrrc56, Ldha, Kcnip1, Grk6, Pip4p1, Gdap1l1, Il13, Gpr156,
Onecut2, Nfe2l1, Jakmip1, Brpf3, Tmsb10, Cnot4, Baz2a, Cuedc1, Atf1, Lef1, AI854703, Wasf1, Chl1, Osbp2, Tsc1, Tmem255a, Celf2, Ralgps2, Ank3, Cavin3, Numbl, Cplx2, Tsen54, Atxn7l3
